intestinal disease
Homo sapiens, DISEASES (Jensen lab), experiments channel; confidence from 1 to 5

A gastrointestinal system disease that is located in the intestine.

Identifier: DOID:5295
Synonyms: intestinal diseases
Parent terms: is a gastrointestinal system disease
Child terms with annotated genes: inflammatory bowel disease (977); rectal disease (179); duodenum disease (130); colonic disease (623); diverticulitis (6); intestinal obstruction (8); Intestinal Neoplasms (181); Malabsorption Syndromes (195)
Further genes annotated only to more specific terms: 1303

Genes annotated directly: confidence 1, TIGA (321):
ABI2, ABLIM2, ACTR5, ADAMTS6, ADCYAP1R1, AFAP1, AGBL3, AHRR-2, ALAS1, ALDH18A1, AMBRA1, ANAPC10, ANKRA2, ANKRD28, ANKRD63, ANO1, APOA1, APOA4, APOA5, APOC3, APRT, ARHGAP1, ARHGEF28, ARMC9, ARMS2,
ATG13, ATP2A3, B4GAT1, BAHD1, BAIAP2L2, BDNF, BMP7, BMPR1B, BRMS1, BRSK2, BTBD16, BTD, C1QTNF7, C6orf89, CACNB2, CAGE1, CALCA, CALCB, CALD1, CASZ1, CATSPER2, CBX1, CBY1, CC2D2A, CC2D2B,
CCDC9B, CCN3, CD248, CD28, CDC42, CDK5RAP3, CDT1, CELA3A, CELA3B, CENPK, CFDP1, CHRNB1, CHST5, CHST6, CKAP5, CKMT1A, CLEC18A, CNIH2, COL6A1, COL6A2, COPZ2, COX15, CRIM1, CSTF2T, CTAGE1,
CTU2, CUTC, CWC27, DFFA, DHX35, DIAPH2, DISP2, DNAH1, DNAJC1, DNAL4, DPH1, DUSP8, ELFN1, ELL3, ENTPD1, EQTN, ERC1, ESCO2, ETFA, EVX1, EXOC3, F2, FADD, FAM170B, FAM185A,
FAM227A, FBXL13, FEZ2, FGD2, FGF11, FSIP1, FTCD, GABARAPL2, GALNS, GAPVD1, GDF6, GLYCTK, GPR176, GPR87, GTPBP1, HARBI1, HHIP, HIC1, HLX, HMCN2, HOXA1, HOXA10, HOXA11, HOXA13, HOXA2,
HOXA3, HOXA4, HOXA5, HOXA6, HOXA7, HOXA9, HSPG2, HTRA1, HYPK, IFNK, IGSF10, INAFM2, INSC, IVD, JARID2, JOSD1, KCNIP4, KCTD11, KIAA0930, KIF26B, KLC2, KNSTRN, KRTAP5-1, LINC02898, LSS,
LTBP1, LYPLAL1, LYZL4, MAFF, MAPKAP1, MED12L, MED22, MFAP1, MLLT10, MMS22L, MOB2, MOB3B, MRPL11, MRPL33, MTARC1, MTCH1, MTERF3, MUC12, MUC17, MUC3A, MVD, MYT1, NCS1, NEUROD6, NFE2L1,
NLGN2, NOB1, NPAS4, NPBWR2, NPTXR, NRG4, NSUN6, NT5C1B, NUGGC, OBP2B, OVCA2, P2RX1, P2RY12, P2RY13, P2RY14, PACRGL, PACS1, PAK6, PBK, PCBP3, PCMTD2, PCSK5, PDGFC, PDIA3, PEX14,
PHGR1, PI16, PIEZO1, PIEZO2, PLA2G6, PLCB2, PLEKHA1, PLSCR3, PNPT1, POC1A, POLR2A, PPIC, PPIL1, PPM1M, PPP1R16B, PPWD1, PRDM6, PRKG1, PRSS48, PSMD1, PTDSS1, PTPN14, RAB1B, RAD52, RAPH1,
RBKS, RIBC2, RIN1, RNF166, ROBO1, RPA4, RPL7A, RREB1, S100A10, S100A11, SACK1D, SCARA5, SCN7A, SCN9A, SEC22C, SEM1, SERF2, SERINC4, SH3BP5, SH3D19, SH3PXD2A, SHLD3, SIK3, SIRAL2, SKAP1,
SLC16A8, SLC29A2, SLC35G6, SLC39A12, SMC1B, SMG6, SMYD2, SMYD3, SNAI3, SNTB1, SNX11, SNX2, SNX24, SORBS1, SPATC1L, SPEM1, SPEM2, SPEM3, SREK1IP1, SS18L2, SSR1, STARD13, STN1, SUN2, SURF1,
SURF2, SURF4, SURF6, SYT10, TCHHL1, TCTN3, THBS1, TLR9, TMEM102, TMEM151A, TMEM170A, TMEM184B, TMEM231, TMEM256, TMEM266, TMEM270, TMEM273, TMEM95, TNFSF12, TNK1, TNS1, TOMM22, TRAPPC13, TRIM23, TRIM56,
TRPS1, TWF2, UNC5C, UPK3A, UQCRB, UTP15, VIPR1, VSTM4, WDR72, WDR76, WDR82, WNT4, WWP2, YIF1A, ZBTB4, ZDHHC7, ZFHX3, ZNF408, ZNF516, ZPR1, ZZEF1

Genes annotated directly: confidence 2, TIGA (23):
ARHGAP15, C19orf33, CATSPERG, COLQ, CRISPLD2, DPF1, EAF1, EFEMP1, ELN, GDNF, GPR158, HACL1, KCNK6, LIMK1, METTL6, NALF1, PPP1R14A, SIPA1L3, SLC35F3, SPINT2, USP10, WDR70, YIF1B
